Organism: Mus musculus
Source: miEAA, miRTarBase mature

microRNAs (27):
- mmu-let-7b-5p
- mmu-miR-105
- mmu-miR-10a-5p
- mmu-miR-10b-5p
- mmu-miR-1195
- mmu-miR-150-5p
- mmu-miR-181a-5p
- mmu-miR-1964-5p
- mmu-miR-1971
- mmu-miR-1981-5p
- mmu-miR-291a-3p
- mmu-miR-294-3p
- mmu-miR-295-3p
- mmu-miR-302a-3p
- mmu-miR-302b-3p
- mmu-miR-302d-3p
- mmu-miR-3089-5p
- mmu-miR-30e-5p
- mmu-miR-3110-5p
- mmu-miR-339-5p
- mmu-miR-342-3p
- mmu-miR-346-5p
- mmu-miR-350-3p
- mmu-miR-5125
- mmu-miR-5127
- mmu-miR-665-3p
- mmu-miR-706

microRNA set: Usp45
